# FASTKD1

Organism: Homo sapiens
Source: miEAA, miRTarBase mature

microRNAs (3):
hsa-miR-155-5p hsa-miR-16-5p hsa-miR-23a-3p
